GO term: positive regulation of vitamin D biosynthetic process
Species: Homo sapiens
Database: Gene Ontology annotations
Description: Any process that increases the rate, frequency or extent of a vitamin D biosynthetic process. Vitamin D biosynthesis is the chemical reactions and pathways resulting in the formation of vitamin D, any of a group of related, fat-soluble compounds that are derived from delta-5,7 steroids and play a central role in calcium metabolism. Specific forms of vitamin D include calciferol (ergocalciferol; vitamin D2) and cholecalciferol (calciol; vitamin D3).
Identifier: GO:0060557
Parent terms: is a positive regulation of steroid biosynthetic process; is a positive regulation of vitamin metabolic process; is a regulation of vitamin D biosynthetic process
Regulates: positively regulates vitamin D biosynthetic process
Aspect: biological process
Evidence codes: IDA direct assay

Genes annotated directly (2):
- IFNG (interferon gamma): involved in, IDA PMID:9282826
- TNF (tumor necrosis factor): involved in, IDA PMID:1690216
